# polyprenal reductase activity

Organism: Aspergillus nidulans FGSC A4
Source: Gene Ontology annotations
Aspect: molecular function
Evidence codes: IBA biological aspect of ancestor; IEA electronic annotation

Catalysis of the reaction: ditrans,polycis-polyprenal+ H+ + NADPH = ditrans,polycis-dolichal+ NADP.

Genes annotated directly (1):
- ANIA_04071 (putative 3-oxo-5-alpha-steroid 4-dehydrogenase): enables, IBA; IEA

Identifier: GO:0160198
Parent terms: is a oxidoreductase activity, acting on the CH-CH group of donors, NAD or NADP as acceptor
